# Mesenchymal cell, Kidney

Organism: Mus musculus
Source: CellMarker 2.0
Tissue: Kidney
Condition: normal

Marker genes (5):
- Cox4l2: experiment (PMID 33176333)
- Postn (periostin, osteoblast specific factor): experiment (PMID 33176333)
- Dcn (decorin): experiment (PMID 33176333)
- Rergl (RERG/RAS-like): experiment (PMID 33176333)
- Snai2 (snail family zinc finger 2): reported as Snail2; experiment (PMID 32883701)

Cell Ontology: CL:0008019
Papers: Two Tales of Single-Cell RNA Sequencing: Gene Expression and Alternative Splicing in Mouse Kidney Development. Journal of the American Society of Nephrology : JASN 2020 (PMID 32883701) | Decoding myofibroblast origins in human kidney fibrosis. Nature 2020 (PMID 33176333)
